GO term: olfactory cortex development
Species: Homo sapiens
Database: Gene Ontology annotations
Description: The progression of the olfactory cortex over time from its initial formation until its mature state. The olfactory cortex is involved in the perception of smell. It receives input from the olfactory bulb and is responsible for the identification of odors.
Identifier: GO:0021989
Parent terms: is a animal gross anatomical part developmental process; part of olfactory lobe development
Aspect: biological process
Evidence codes: ISS sequence or structural similarity

Genes annotated directly (1):
- ATP1A2 (ATPase Na+/K+ transporting subunit alpha 2): acts upstream of or within, ISS (occurs in piriform cortex)
